Organism: Homo sapiens
Source: ChEA3 tissue library, brain
Content: genes co-expressed with the factor in samples of this tissue

Co-expressed genes (300):
AMD1P4, CPLX4, RP11-528A10.2, CTC-463N11.1, EPHA1, ADH4, CCL28, COLEC11, CTCFL, NCMAP, ANXA13, NIBAN3, TM4SF20, SRSF3, LY9, PTBP2, PTPN6, BSND, TCF23, PDE6A, AC159540.14, OLA1P3, STXBP4, RP5-1000K24.2, OCLN,
TMEM236, RP1-217P22.2, RP11-153M7.3, ARRDC3, SHISAL2A, WTAP, DDX18P1, CNOT9, IKZF3, GGT6, SLC5A1, ZNF506, HNRNPH1, GALR1, EFCAB3, SYNE2, ANKRD10, TMPRSS11B, ADGRE2, TMEM154, SLC22A25, UBE2T, ELAPOR2, ACSM2A, HCAR1,
RP11-386I23.1, GTSF1, TRA2A, LDLRAD1, CASP14, ANKLE1, IYD, RAD52, GCSAML, CLEC4C, RP11-307A17.2, SH2D3A, CHD7, ARID2, ZNF286A, CATSPERB, TECRL, LINC02898, PRDM14, G6PC1, ENPP7P12, NUDT19, ZNF431, MDM4, CKS2,
UGT2A1, POTEC, FANCD2, HAMP, C4orf36, RP1-76C18.1, FBXO48, C2CD4A, ALPK1, CTD-2206N4.4, POGLUT1, KIR3DX1, SRSF6, CNKSR3, PKD1L2, RDH16, SLFN12L, NANOG, TNFRSF9, ASZ1, ZC3H11D, LRRC74B, ACSM2B, C1orf56, KNL1,
DELEC1, KCNK6, AKR1B15, CYP1A2, TOB1, LDHAL6CP, CFAP107, NUGGC, EYS, PLIN5, C3orf86P, USHBP1, AL365202.1, KCNA7, GLYATL1, PRRG4, NECTIN4, ARL17B, FCAR, OR7E126P, ZNF738, HTN1, MLLT10, PTPN7, ADGRF1,
NHSL1, GSDMA, PHIP, TMEM209, NXNL2, DCLRE1C, C4BPB, PTGIR, MOCOS, RP11-229P13.2, MARCKSL1P2, TOR1AIP2, CRX, IL12RB1, TRIM26, CENPK, CIROZ, ZNF670-ZNF695, TMEM105, CASP2, ARHGAP15, F2RL3, APELA, AC004076.7, RP11-455G16.1,
SPIB, RP11-646I6.3, HMGXB4, LILRA2, RP11-74M13.4, ATP8B3, PLA2G4D, TRIM59, HMGB2, MRPS17P1, CASP10, METTL21EP, SPN, CEP57, MTND4P30, SACK1F, RANBP17, WEE1, SERPINA10, MEIOC, ZBTB8B, KLRD1, TRIM66, PINLYP, PRICKLE3,
DYNAP, TAS2R4, ACOXL, CABP4, ZNF490, ABO, AP002962.1, TLK1, FCRL2, NUSAP1, MCOLN2, CEP152, ETNK1, FAM110D, SRSF10, ZNF969P, ANP32E, GSG1, RP11-44F14.1, CENPL, NEURL3, CARD6, PGBD4, MR1, PARP15,
CIP2A, CLLU1, FGD2, ZNF562, CCDC150, IDO2, TPH2, DRC8, DAAM1, GADL1, NLRP12, REST, CEP89, SPATA6L, ITK, MMS22L, FAM227A, MDS2, SLC30A2, SLC47A1, ZNF826P, TOGARAM2, PPP6R3, RP11-849H4.2, CENPE,
AASS, IAH1, CYB5R5, MCOLN3, CTH, CTD-2554C21.2, ANKS4B, WNK3, ITGA2B, FUT2BP, RBPJ, ZNF662, RP11-749H20.3, C5AR2, CLCN3P1, SLC25A45, SIGLEC10, DUOX2, NDC80, MUC21, ZNF286B, KCNE1, CCDC198, MIER1, EIF4E,
SIGLEC11, ZNF665, TRIM73, SLC19A3, SLC37A2, MTF2, PABPC1P11, HES2, GCNT3, MRPL42, SINHCAF, KLRK1, ATP5F1AP10, IFT81, NUP155, POLR2J3, XKR5, CCDC200, HMGB1, CSNK1A1, PCBD2, TAF9B, FUT6, IARS2P1, KIF14,
LSM12, HPSE, HSD17B2, CFAP69, TIGD1, REXO1L1P, RP11-286N22.8, TMEM40, KCNJ5, RASEF, DMRTA2, RP11-453N18.1, RP11-490K7.4, GEN1, CSF3R, LYL1, PIGR, MZB1, G2E3, TRAPPC3L, ZNF850, CRACR2A, RP4-635E18.9, KLHL6, AC016712.1

Transcription factor: ZNF486 (zinc finger protein 486)
